Gene set: Subarachnoid Hemorrhage
Species: Homo sapiens
Database: Harmonizome dataset CTD Gene-Disease Associations
Description: Hemorrhage occurring between the arachnoid mater and the pia mater. (Human Phenotype Ontology, HP_0002138)
Link: http://ctdbase.org/detail.go?type=disease&acc=MESH:D013345
Set type: disease
Association: gene-disease associations by manual literature curation
Measurement: association by literature curation

Genes (193):
EDNRB, ADORA1, EDN1, CASP3, NOS2, IL6, TNF, BAX, MAPK3, FOS, MAPK1, RELA, AGT, AKT1, CYP1A2, BCL2, CAT, JUN, TGFB1, EGR1, CYP3A4, DUSP1, TH, IL1B, MAOA,
VEGFA, COL1A1, PRKCB, NFKB1, BDNF, CYP2C9, CXCL8, NPPA, SOD2, DDIT3, MMP2, REN, BCL2L1, MAOB, CREB1, PARP1, CYP2E1, CTNNB1, LEP, NPY, PTGS2, TP53, ADORA2A, HMOX1, MAPK8,
NFKBIA, CDKN1A, GFAP, FN1, SOD1, FAS, CCND1, SLC22A2, MMP9, NOS3, CASP8, ALDH1A1, VCAM1, CYP1A1, ACTA2, DRD2, CYP2D6, NR1I2, F2, FOSB, ADRB2, MPO, IGF1, EDNRA, CALCA,
MAP2K1, PDGFB, GSK3B, GRIN1, MMP1, CASP9, JUNB, PENK, SPP1, TIMP1, ADRB1, FGF2, NPPB, TFRC, MYL2, CRH, PLCG1, PER2, IKBKB, MYC, VDAC1, CAMK2A, CYCS, UCHL1, PDYN,
BID, MYH7, SERPINE1, ACTB, ADRA1B, CYP2B6, PRL, ICAM1, ABCB1, HDAC1, HSP90AA1, MAPK14, PRKCD, ADRA1D, GABRG2, MAP1B, NOS1, GRIN2B, POMC, CASP12, EGFR, PPARG, IL4, CXCL2, DBH,
HOMER1, CCN2, CASP7, CASP2, PLAT, BAD, CYP2C19, ABCC3, RGS2, CYP1B1, PRKCE, CLU, NR3C1, BBC3, CD40LG, ATP5F1A, RB1, HSPA1A, LPL, COL3A1, PRKCZ, NDUFA5, ARC, EIF4EBP1, NCF1,
GNB2, ADRA1A, SLC18A2, CCND2, GDNF, HMGCS1, PHGDH, ATM, S100B, NPPC, SCARB1, CYC1, GAP43, MGLL, ST13, NQO1, INS, CCL2, KLF4, NR4A1, ACHE, SIRT1, COMT, MTOR, INSR,
PRKCA, ADORA3, IRF9, F2R, CAMK4, GRM1, RYR2, CYP2C8, APOE, CREBBP, SELP, HSPA5, MALAT1, ATP2A2, GABRA1, IL10, PKM, ITGA2
